microRNA set: Non-alcoholic fatty liver disease
Species: Homo sapiens
Database: miEAA, KEGG mature

microRNAs (1499):
hsa-let-7a-2-3p, hsa-let-7a-3p, hsa-let-7a-5p, hsa-let-7b-3p, hsa-let-7b-5p, hsa-let-7c-3p, hsa-let-7c-5p, hsa-let-7d-5p, hsa-let-7e-5p, hsa-let-7f-1-3p, hsa-let-7f-2-3p, hsa-let-7f-5p, hsa-let-7g-3p, hsa-let-7g-5p, hsa-let-7i-5p, hsa-miR-1-3p, hsa-miR-1-5p, hsa-miR-100-3p, hsa-miR-100-5p, hsa-miR-101-3p, hsa-miR-101-5p, hsa-miR-103a-3p, hsa-miR-105-5p, hsa-miR-106a-5p, hsa-miR-106b-3p,
hsa-miR-106b-5p, hsa-miR-107, hsa-miR-10a-3p, hsa-miR-10a-5p, hsa-miR-10b-5p, hsa-miR-1178-3p, hsa-miR-1178-5p, hsa-miR-1180-3p, hsa-miR-1182, hsa-miR-1183, hsa-miR-1184, hsa-miR-1185-1-3p, hsa-miR-1185-2-3p, hsa-miR-1200, hsa-miR-1202, hsa-miR-1206, hsa-miR-1207-3p, hsa-miR-1207-5p, hsa-miR-1208, hsa-miR-122-5p, hsa-miR-1224-3p, hsa-miR-1224-5p, hsa-miR-1225-3p, hsa-miR-1225-5p, hsa-miR-1226-3p,
hsa-miR-1227-3p, hsa-miR-1229-5p, hsa-miR-122b-3p, hsa-miR-1233-3p, hsa-miR-1233-5p, hsa-miR-1234-3p, hsa-miR-1236-3p, hsa-miR-124-3p, hsa-miR-1244, hsa-miR-1245b-3p, hsa-miR-1246, hsa-miR-1247-3p, hsa-miR-1249-5p, hsa-miR-1250-3p, hsa-miR-1252-3p, hsa-miR-1252-5p, hsa-miR-1253, hsa-miR-1255b-2-3p, hsa-miR-1257, hsa-miR-125a-3p, hsa-miR-125a-5p, hsa-miR-125b-2-3p, hsa-miR-125b-5p, hsa-miR-126-3p, hsa-miR-126-5p,
hsa-miR-1260a, hsa-miR-1260b, hsa-miR-1261, hsa-miR-1262, hsa-miR-1264, hsa-miR-1266-3p, hsa-miR-1266-5p, hsa-miR-1267, hsa-miR-127-3p, hsa-miR-127-5p, hsa-miR-1272, hsa-miR-1273h-3p, hsa-miR-1273h-5p, hsa-miR-1276, hsa-miR-1277-3p, hsa-miR-1277-5p, hsa-miR-1279, hsa-miR-128-3p, hsa-miR-1283, hsa-miR-1285-3p, hsa-miR-1286, hsa-miR-1288-5p, hsa-miR-129-1-3p, hsa-miR-129-5p, hsa-miR-1291,
hsa-miR-1292-3p, hsa-miR-1292-5p, hsa-miR-1294, hsa-miR-1295a, hsa-miR-1295b-5p, hsa-miR-1296-5p, hsa-miR-1297, hsa-miR-1298-5p, hsa-miR-1299, hsa-miR-1301-3p, hsa-miR-1301-5p, hsa-miR-1302, hsa-miR-1303, hsa-miR-1304-3p, hsa-miR-1304-5p, hsa-miR-1305, hsa-miR-1306-5p, hsa-miR-1307-3p, hsa-miR-130a-3p, hsa-miR-130a-5p, hsa-miR-130b-3p, hsa-miR-130b-5p, hsa-miR-132-3p, hsa-miR-1321, hsa-miR-1322,
hsa-miR-133a-3p, hsa-miR-133b, hsa-miR-134-5p, hsa-miR-1343-3p, hsa-miR-1343-5p, hsa-miR-135a-3p, hsa-miR-135a-5p, hsa-miR-135b-5p, hsa-miR-136-5p, hsa-miR-137-3p, hsa-miR-138-5p, hsa-miR-139-3p, hsa-miR-139-5p, hsa-miR-140-3p, hsa-miR-140-5p, hsa-miR-141-3p, hsa-miR-141-5p, hsa-miR-142-3p, hsa-miR-142-5p, hsa-miR-143-3p, hsa-miR-143-5p, hsa-miR-144-3p, hsa-miR-145-3p, hsa-miR-145-5p, hsa-miR-1468-3p,
hsa-miR-146a-3p, hsa-miR-146a-5p, hsa-miR-146b-3p, hsa-miR-146b-5p, hsa-miR-1470, hsa-miR-147a, hsa-miR-147b-3p, hsa-miR-148a-3p, hsa-miR-148a-5p, hsa-miR-148b-3p, hsa-miR-148b-5p, hsa-miR-149-3p, hsa-miR-149-5p, hsa-miR-150-3p, hsa-miR-150-5p, hsa-miR-151a-3p, hsa-miR-151a-5p, hsa-miR-151b, hsa-miR-152-3p, hsa-miR-153-5p, hsa-miR-1537-3p, hsa-miR-154-3p, hsa-miR-155-5p, hsa-miR-1587, hsa-miR-15a-3p,
hsa-miR-15a-5p, hsa-miR-15b-5p, hsa-miR-16-1-3p, hsa-miR-16-2-3p, hsa-miR-16-5p, hsa-miR-17-3p, hsa-miR-17-5p, hsa-miR-181a-2-3p, hsa-miR-181a-5p, hsa-miR-181b-5p, hsa-miR-181c-5p, hsa-miR-181d-5p, hsa-miR-182-5p, hsa-miR-1825, hsa-miR-1827, hsa-miR-183-3p, hsa-miR-183-5p, hsa-miR-184, hsa-miR-185-3p, hsa-miR-185-5p, hsa-miR-186-3p, hsa-miR-186-5p, hsa-miR-187-3p, hsa-miR-187-5p, hsa-miR-188-3p,
hsa-miR-188-5p, hsa-miR-18a-3p, hsa-miR-18a-5p, hsa-miR-18b-5p, hsa-miR-1908-5p, hsa-miR-1909-3p, hsa-miR-190a-3p, hsa-miR-191-5p, hsa-miR-1910-3p, hsa-miR-1910-5p, hsa-miR-1912-3p, hsa-miR-1913, hsa-miR-1914-5p, hsa-miR-1915-3p, hsa-miR-192-3p, hsa-miR-192-5p, hsa-miR-193a-3p, hsa-miR-193a-5p, hsa-miR-193b-3p, hsa-miR-193b-5p, hsa-miR-194-3p, hsa-miR-194-5p, hsa-miR-195-3p, hsa-miR-195-5p, hsa-miR-196a-3p,
hsa-miR-196a-5p, hsa-miR-196b-5p, hsa-miR-197-3p, hsa-miR-197-5p, hsa-miR-1976, hsa-miR-198, hsa-miR-199a-3p, hsa-miR-199a-5p, hsa-miR-199b-5p, hsa-miR-19a-3p, hsa-miR-19a-5p, hsa-miR-19b-1-5p, hsa-miR-19b-2-5p, hsa-miR-19b-3p, hsa-miR-200a-3p, hsa-miR-200b-3p, hsa-miR-200c-3p, hsa-miR-202-3p, hsa-miR-203a-3p, hsa-miR-203b-5p, hsa-miR-204-5p, hsa-miR-205-3p, hsa-miR-205-5p, hsa-miR-2052, hsa-miR-2053,
hsa-miR-2054, hsa-miR-206, hsa-miR-208a-3p, hsa-miR-208a-5p, hsa-miR-208b-3p, hsa-miR-208b-5p, hsa-miR-20a-3p, hsa-miR-20a-5p, hsa-miR-20b-5p, hsa-miR-21-3p, hsa-miR-21-5p, hsa-miR-210-3p, hsa-miR-211-5p, hsa-miR-2110, hsa-miR-2113, hsa-miR-2114-5p, hsa-miR-2115-3p, hsa-miR-2116-3p, hsa-miR-2117, hsa-miR-212-5p, hsa-miR-214-3p, hsa-miR-214-5p, hsa-miR-215-3p, hsa-miR-215-5p, hsa-miR-216a-3p,
hsa-miR-216a-5p, hsa-miR-216b-3p, hsa-miR-216b-5p, hsa-miR-218-1-3p, hsa-miR-218-5p, hsa-miR-219a-1-3p, hsa-miR-219b-3p, hsa-miR-22-3p, hsa-miR-221-3p, hsa-miR-221-5p, hsa-miR-222-3p, hsa-miR-222-5p, hsa-miR-223-3p, hsa-miR-223-5p, hsa-miR-224-5p, hsa-miR-2276-5p, hsa-miR-2278, hsa-miR-2392, hsa-miR-23a-3p, hsa-miR-23b-3p, hsa-miR-23c, hsa-miR-24-3p, hsa-miR-2467-3p, hsa-miR-25-3p, hsa-miR-25-5p,
hsa-miR-2681-5p, hsa-miR-2682-3p, hsa-miR-26a-1-3p, hsa-miR-26a-5p, hsa-miR-26b-3p, hsa-miR-26b-5p, hsa-miR-27a-3p, hsa-miR-27a-5p, hsa-miR-27b-3p, hsa-miR-27b-5p, hsa-miR-28-3p, hsa-miR-2861, hsa-miR-296-3p, hsa-miR-296-5p, hsa-miR-297, hsa-miR-298, hsa-miR-299-3p, hsa-miR-29a-3p, hsa-miR-29a-5p, hsa-miR-29b-1-5p, hsa-miR-29b-3p, hsa-miR-29c-3p, hsa-miR-300, hsa-miR-301a-3p, hsa-miR-301a-5p,
hsa-miR-301b-3p, hsa-miR-301b-5p, hsa-miR-302a-3p, hsa-miR-302a-5p, hsa-miR-302b-3p, hsa-miR-302b-5p, hsa-miR-302c-3p, hsa-miR-302c-5p, hsa-miR-302d-3p, hsa-miR-302d-5p, hsa-miR-302e, hsa-miR-302f, hsa-miR-3064-3p, hsa-miR-3064-5p, hsa-miR-3065-3p, hsa-miR-30a-3p, hsa-miR-30a-5p, hsa-miR-30b-3p, hsa-miR-30b-5p, hsa-miR-30c-1-3p, hsa-miR-30c-2-3p, hsa-miR-30c-5p, hsa-miR-30d-3p, hsa-miR-30d-5p, hsa-miR-30e-3p,
hsa-miR-30e-5p, hsa-miR-31-3p, hsa-miR-3116, hsa-miR-3118, hsa-miR-3119, hsa-miR-3120-3p, hsa-miR-3121-5p, hsa-miR-3122, hsa-miR-3124-3p, hsa-miR-3125, hsa-miR-3126-5p, hsa-miR-3130-3p, hsa-miR-3130-5p, hsa-miR-3132, hsa-miR-3133, hsa-miR-3134, hsa-miR-3135b, hsa-miR-3137, hsa-miR-3138, hsa-miR-3143, hsa-miR-3145-5p, hsa-miR-3146, hsa-miR-3149, hsa-miR-3150a-3p, hsa-miR-3150b-3p,
hsa-miR-3152-3p, hsa-miR-3152-5p, hsa-miR-3154, hsa-miR-3155a, hsa-miR-3155b, hsa-miR-3156-3p, hsa-miR-3159, hsa-miR-3160-3p, hsa-miR-3161, hsa-miR-3162-3p, hsa-miR-3163, hsa-miR-3164, hsa-miR-3165, hsa-miR-3166, hsa-miR-3168, hsa-miR-3170, hsa-miR-3173-3p, hsa-miR-3173-5p, hsa-miR-3174, hsa-miR-3175, hsa-miR-3176, hsa-miR-3177-3p, hsa-miR-3177-5p, hsa-miR-3178, hsa-miR-3180-5p,
hsa-miR-3183, hsa-miR-3184-3p, hsa-miR-3187-3p, hsa-miR-3187-5p, hsa-miR-3190-3p, hsa-miR-3190-5p, hsa-miR-3191-5p, hsa-miR-3192-3p, hsa-miR-3194-3p, hsa-miR-3197, hsa-miR-32-5p, hsa-miR-3202, hsa-miR-320a-3p, hsa-miR-320b, hsa-miR-320c, hsa-miR-323b-3p, hsa-miR-324-3p, hsa-miR-324-5p, hsa-miR-326, hsa-miR-328-3p, hsa-miR-329-3p, hsa-miR-329-5p, hsa-miR-330-3p, hsa-miR-330-5p, hsa-miR-331-3p,
hsa-miR-331-5p, hsa-miR-335-3p, hsa-miR-335-5p, hsa-miR-338-3p, hsa-miR-339-3p, hsa-miR-339-5p, hsa-miR-33a-3p, hsa-miR-33a-5p, hsa-miR-33b-5p, hsa-miR-340-5p, hsa-miR-342-3p, hsa-miR-342-5p, hsa-miR-345-3p, hsa-miR-346, hsa-miR-34a-3p, hsa-miR-34a-5p, hsa-miR-34b-3p, hsa-miR-34c-5p, hsa-miR-3529-5p, hsa-miR-3605-5p, hsa-miR-3606-3p, hsa-miR-3606-5p, hsa-miR-3609, hsa-miR-361-5p, hsa-miR-3611,
hsa-miR-3612, hsa-miR-3613-3p, hsa-miR-3613-5p, hsa-miR-3614-3p, hsa-miR-3614-5p, hsa-miR-3617-5p, hsa-miR-3619-3p, hsa-miR-362-3p, hsa-miR-362-5p, hsa-miR-3620-5p, hsa-miR-3622a-3p, hsa-miR-3622b-3p, hsa-miR-3622b-5p, hsa-miR-363-3p, hsa-miR-363-5p, hsa-miR-3650, hsa-miR-3652, hsa-miR-3657, hsa-miR-3658, hsa-miR-365a-3p, hsa-miR-365b-3p, hsa-miR-3660, hsa-miR-3662, hsa-miR-3663-5p, hsa-miR-3664-3p,
hsa-miR-3665, hsa-miR-3666, hsa-miR-3667-3p, hsa-miR-3667-5p, hsa-miR-3668, hsa-miR-367-3p, hsa-miR-367-5p, hsa-miR-3671, hsa-miR-3672, hsa-miR-3674, hsa-miR-3678-3p, hsa-miR-3678-5p, hsa-miR-3680-3p, hsa-miR-3681-3p, hsa-miR-3682-5p, hsa-miR-3686, hsa-miR-3688-3p, hsa-miR-3688-5p, hsa-miR-3689a-3p, hsa-miR-3689b-3p, hsa-miR-3689c, hsa-miR-3689d, hsa-miR-369-3p, hsa-miR-3690, hsa-miR-3691-3p,
hsa-miR-3691-5p, hsa-miR-3692-3p, hsa-miR-3714, hsa-miR-371a-5p, hsa-miR-371b-3p, hsa-miR-371b-5p, hsa-miR-372-3p, hsa-miR-372-5p, hsa-miR-373-3p, hsa-miR-373-5p, hsa-miR-374a-3p, hsa-miR-374a-5p, hsa-miR-374b-3p, hsa-miR-374b-5p, hsa-miR-374c-5p, hsa-miR-375-3p, hsa-miR-376a-3p, hsa-miR-376a-5p, hsa-miR-376b-3p, hsa-miR-376b-5p, hsa-miR-376c-5p, hsa-miR-377-3p, hsa-miR-377-5p, hsa-miR-378a-3p, hsa-miR-378a-5p,
hsa-miR-378b, hsa-miR-378c, hsa-miR-378d, hsa-miR-378e, hsa-miR-378f, hsa-miR-378g, hsa-miR-378h, hsa-miR-378i, hsa-miR-379-5p, hsa-miR-381-3p, hsa-miR-382-3p, hsa-miR-382-5p, hsa-miR-383-3p, hsa-miR-384, hsa-miR-3907, hsa-miR-3909, hsa-miR-3913-3p, hsa-miR-3913-5p, hsa-miR-3914, hsa-miR-3915, hsa-miR-3916, hsa-miR-3918, hsa-miR-3919, hsa-miR-3921, hsa-miR-3922-3p,
hsa-miR-3922-5p, hsa-miR-3924, hsa-miR-3926, hsa-miR-3928-3p, hsa-miR-3928-5p, hsa-miR-3929, hsa-miR-3934-5p, hsa-miR-3936, hsa-miR-3937, hsa-miR-3940-3p, hsa-miR-3941, hsa-miR-3942-3p, hsa-miR-3960, hsa-miR-3972, hsa-miR-3973, hsa-miR-3974, hsa-miR-3976, hsa-miR-409-3p, hsa-miR-409-5p, hsa-miR-410-3p, hsa-miR-411-5p, hsa-miR-412-3p, hsa-miR-421, hsa-miR-422a, hsa-miR-423-3p,
hsa-miR-423-5p, hsa-miR-424-5p, hsa-miR-425-3p, hsa-miR-425-5p, hsa-miR-4251, hsa-miR-4252, hsa-miR-4254, hsa-miR-4258, hsa-miR-4260, hsa-miR-4264, hsa-miR-4266, hsa-miR-4271, hsa-miR-4272, hsa-miR-4273, hsa-miR-4275, hsa-miR-4277, hsa-miR-4279, hsa-miR-4280, hsa-miR-4282, hsa-miR-4284, hsa-miR-4286, hsa-miR-4287, hsa-miR-4289, hsa-miR-429, hsa-miR-4290,
hsa-miR-4293, hsa-miR-4294, hsa-miR-4295, hsa-miR-4297, hsa-miR-4298, hsa-miR-4299, hsa-miR-4300, hsa-miR-4301, hsa-miR-4303, hsa-miR-4310, hsa-miR-4311, hsa-miR-4312, hsa-miR-4314, hsa-miR-4316, hsa-miR-4317, hsa-miR-432-5p, hsa-miR-4323, hsa-miR-4325, hsa-miR-4326, hsa-miR-4328, hsa-miR-4329, hsa-miR-433-3p, hsa-miR-4330, hsa-miR-4418, hsa-miR-4421,
hsa-miR-4423-5p, hsa-miR-4424, hsa-miR-4426, hsa-miR-4428, hsa-miR-4430, hsa-miR-4432, hsa-miR-4433a-3p, hsa-miR-4433a-5p, hsa-miR-4434, hsa-miR-4435, hsa-miR-4436a, hsa-miR-4438, hsa-miR-4451, hsa-miR-4454, hsa-miR-4455, hsa-miR-4456, hsa-miR-4458, hsa-miR-4460, hsa-miR-4463, hsa-miR-4464, hsa-miR-4465, hsa-miR-4467, hsa-miR-4468, hsa-miR-4469, hsa-miR-4471,
hsa-miR-4473, hsa-miR-4474-3p, hsa-miR-4476, hsa-miR-4477a, hsa-miR-4478, hsa-miR-448, hsa-miR-4480, hsa-miR-4481, hsa-miR-4482-3p, hsa-miR-4482-5p, hsa-miR-4484, hsa-miR-4491, hsa-miR-4492, hsa-miR-4493, hsa-miR-4498, hsa-miR-449a, hsa-miR-449c-3p, hsa-miR-4500, hsa-miR-4501, hsa-miR-4502, hsa-miR-4504, hsa-miR-4505, hsa-miR-450a-1-3p, hsa-miR-450a-2-3p, hsa-miR-450b-5p,
hsa-miR-4510, hsa-miR-4511, hsa-miR-4512, hsa-miR-4514, hsa-miR-4516, hsa-miR-4517, hsa-miR-4518, hsa-miR-4519, hsa-miR-451a, hsa-miR-451b, hsa-miR-452-5p, hsa-miR-4524a-3p, hsa-miR-4524a-5p, hsa-miR-4524b-3p, hsa-miR-4524b-5p, hsa-miR-4525, hsa-miR-4526, hsa-miR-4528, hsa-miR-4529-5p, hsa-miR-4530, hsa-miR-4531, hsa-miR-4533, hsa-miR-4534, hsa-miR-4536-5p, hsa-miR-4539,
hsa-miR-454-3p, hsa-miR-455-3p, hsa-miR-455-5p, hsa-miR-4635, hsa-miR-4638-3p, hsa-miR-4638-5p, hsa-miR-4640-5p, hsa-miR-4641, hsa-miR-4642, hsa-miR-4643, hsa-miR-4645-3p, hsa-miR-4647, hsa-miR-4649-3p, hsa-miR-4650-3p, hsa-miR-4651, hsa-miR-4653-3p, hsa-miR-4653-5p, hsa-miR-4656, hsa-miR-4657, hsa-miR-4659a-3p, hsa-miR-4659a-5p, hsa-miR-4659b-3p, hsa-miR-4659b-5p, hsa-miR-466, hsa-miR-4661-3p,
hsa-miR-4662b, hsa-miR-4663, hsa-miR-4664-5p, hsa-miR-4666b, hsa-miR-4667-3p, hsa-miR-4667-5p, hsa-miR-4668-5p, hsa-miR-4669, hsa-miR-4670-3p, hsa-miR-4671-3p, hsa-miR-4675, hsa-miR-4676-3p, hsa-miR-4677-3p, hsa-miR-4677-5p, hsa-miR-4678, hsa-miR-4680-5p, hsa-miR-4682, hsa-miR-4685-3p, hsa-miR-4685-5p, hsa-miR-4687-3p, hsa-miR-4689, hsa-miR-4690-3p, hsa-miR-4690-5p, hsa-miR-4691-5p, hsa-miR-4692,
hsa-miR-4695-3p, hsa-miR-4695-5p, hsa-miR-4696, hsa-miR-4698, hsa-miR-4699-3p, hsa-miR-4699-5p, hsa-miR-4700-3p, hsa-miR-4700-5p, hsa-miR-4701-3p, hsa-miR-4701-5p, hsa-miR-4704-3p, hsa-miR-4705, hsa-miR-4707-5p, hsa-miR-4708-5p, hsa-miR-4709-3p, hsa-miR-4710, hsa-miR-4712-3p, hsa-miR-4713-5p, hsa-miR-4714-3p, hsa-miR-4715-3p, hsa-miR-4716-3p, hsa-miR-4716-5p, hsa-miR-4717-5p, hsa-miR-4719, hsa-miR-4720-3p,
hsa-miR-4722-3p, hsa-miR-4722-5p, hsa-miR-4723-3p, hsa-miR-4723-5p, hsa-miR-4724-3p, hsa-miR-4724-5p, hsa-miR-4725-3p, hsa-miR-4725-5p, hsa-miR-4726-3p, hsa-miR-4726-5p, hsa-miR-4727-5p, hsa-miR-4728-5p, hsa-miR-4729, hsa-miR-4731-3p, hsa-miR-4731-5p, hsa-miR-4732-5p, hsa-miR-4733-3p, hsa-miR-4734, hsa-miR-4735-3p, hsa-miR-4735-5p, hsa-miR-4736, hsa-miR-4738-3p, hsa-miR-4739, hsa-miR-4741, hsa-miR-4742-3p,
hsa-miR-4743-5p, hsa-miR-4745-5p, hsa-miR-4746-3p, hsa-miR-4747-5p, hsa-miR-4748, hsa-miR-4749-3p, hsa-miR-4751, hsa-miR-4752, hsa-miR-4753-3p, hsa-miR-4753-5p, hsa-miR-4755-3p, hsa-miR-4755-5p, hsa-miR-4756-5p, hsa-miR-4757-3p, hsa-miR-4757-5p, hsa-miR-4760-3p, hsa-miR-4760-5p, hsa-miR-4761-5p, hsa-miR-4762-3p, hsa-miR-4762-5p, hsa-miR-4763-3p, hsa-miR-4763-5p, hsa-miR-4765, hsa-miR-4768-3p, hsa-miR-4768-5p,
hsa-miR-4769-3p, hsa-miR-4770, hsa-miR-4771, hsa-miR-4772-3p, hsa-miR-4773, hsa-miR-4774-3p, hsa-miR-4775, hsa-miR-4776-3p, hsa-miR-4777-3p, hsa-miR-4777-5p, hsa-miR-4778-5p, hsa-miR-4779, hsa-miR-4781-3p, hsa-miR-4783-5p, hsa-miR-4784, hsa-miR-4786-5p, hsa-miR-4789-3p, hsa-miR-4789-5p, hsa-miR-4790-3p, hsa-miR-4793-3p, hsa-miR-4793-5p, hsa-miR-4795-3p, hsa-miR-4796-3p, hsa-miR-4797-3p, hsa-miR-4797-5p,
hsa-miR-4799-5p, hsa-miR-4800-5p, hsa-miR-4801, hsa-miR-4803, hsa-miR-4804-3p, hsa-miR-483-3p, hsa-miR-483-5p, hsa-miR-484, hsa-miR-485-3p, hsa-miR-485-5p, hsa-miR-486-3p, hsa-miR-486-5p, hsa-miR-487a-3p, hsa-miR-488-3p, hsa-miR-488-5p, hsa-miR-489-3p, hsa-miR-490-3p, hsa-miR-490-5p, hsa-miR-491-5p, hsa-miR-492, hsa-miR-493-5p, hsa-miR-494-3p, hsa-miR-495-3p, hsa-miR-495-5p, hsa-miR-496,
hsa-miR-497-3p, hsa-miR-497-5p, hsa-miR-498-5p, hsa-miR-499a-3p, hsa-miR-499a-5p, hsa-miR-499b-3p, hsa-miR-5000-3p, hsa-miR-5000-5p, hsa-miR-5001-3p, hsa-miR-5001-5p, hsa-miR-5002-5p, hsa-miR-5003-3p, hsa-miR-5004-5p, hsa-miR-5006-3p, hsa-miR-5006-5p, hsa-miR-5007-5p, hsa-miR-5008-5p, hsa-miR-500a-3p, hsa-miR-500a-5p, hsa-miR-500b-3p, hsa-miR-500b-5p, hsa-miR-501-5p, hsa-miR-5010-5p, hsa-miR-5011-3p, hsa-miR-5011-5p,
hsa-miR-502-5p, hsa-miR-503-5p, hsa-miR-504-3p, hsa-miR-504-5p, hsa-miR-505-3p, hsa-miR-505-5p, hsa-miR-507, hsa-miR-508-3p, hsa-miR-508-5p, hsa-miR-5088-3p, hsa-miR-5089-3p, hsa-miR-5089-5p, hsa-miR-509-3-5p, hsa-miR-509-5p, hsa-miR-5093, hsa-miR-510-3p, hsa-miR-510-5p, hsa-miR-511-3p, hsa-miR-512-3p, hsa-miR-513a-3p, hsa-miR-513a-5p, hsa-miR-513b-5p, hsa-miR-513c-3p, hsa-miR-513c-5p, hsa-miR-514b-5p,
hsa-miR-515-5p, hsa-miR-5187-5p, hsa-miR-5189-3p, hsa-miR-5189-5p, hsa-miR-518a-5p, hsa-miR-518c-5p, hsa-miR-518d-5p, hsa-miR-518e-5p, hsa-miR-518f-5p, hsa-miR-5191, hsa-miR-5193, hsa-miR-5195-3p, hsa-miR-5195-5p, hsa-miR-5196-3p, hsa-miR-5196-5p, hsa-miR-5197-3p, hsa-miR-5197-5p, hsa-miR-519a-3p, hsa-miR-519a-5p, hsa-miR-519b-3p, hsa-miR-519b-5p, hsa-miR-519c-3p, hsa-miR-519c-5p, hsa-miR-519d-3p, hsa-miR-519d-5p,
hsa-miR-519e-5p, hsa-miR-520a-3p, hsa-miR-520a-5p, hsa-miR-520b-3p, hsa-miR-520c-3p, hsa-miR-520c-5p, hsa-miR-520d-3p, hsa-miR-520d-5p, hsa-miR-520e-3p, hsa-miR-520f-3p, hsa-miR-520f-5p, hsa-miR-520g-3p, hsa-miR-520h, hsa-miR-522-5p, hsa-miR-523-5p, hsa-miR-524-5p, hsa-miR-525-5p, hsa-miR-526a-5p, hsa-miR-526b-3p, hsa-miR-526b-5p, hsa-miR-527, hsa-miR-532-3p, hsa-miR-539-3p, hsa-miR-541-5p, hsa-miR-542-3p,
hsa-miR-543, hsa-miR-544a, hsa-miR-544b, hsa-miR-545-3p, hsa-miR-545-5p, hsa-miR-548aa, hsa-miR-548ae-3p, hsa-miR-548ag, hsa-miR-548ah-3p, hsa-miR-548ah-5p, hsa-miR-548ai, hsa-miR-548aj-3p, hsa-miR-548aj-5p, hsa-miR-548am-3p, hsa-miR-548an, hsa-miR-548ao-3p, hsa-miR-548ao-5p, hsa-miR-548ap-3p, hsa-miR-548aq-3p, hsa-miR-548as-3p, hsa-miR-548at-3p, hsa-miR-548aw, hsa-miR-548ax, hsa-miR-548ay-3p, hsa-miR-548b-3p,
hsa-miR-548ba, hsa-miR-548c-3p, hsa-miR-548d-5p, hsa-miR-548e-5p, hsa-miR-548f-5p, hsa-miR-548g-5p, hsa-miR-548j-3p, hsa-miR-548n, hsa-miR-548s, hsa-miR-548t-3p, hsa-miR-548v, hsa-miR-548x-3p, hsa-miR-548x-5p, hsa-miR-549a-3p, hsa-miR-550a-5p, hsa-miR-551b-5p, hsa-miR-552-3p, hsa-miR-552-5p, hsa-miR-556-5p, hsa-miR-557, hsa-miR-5571-3p, hsa-miR-5571-5p, hsa-miR-5572, hsa-miR-5579-3p, hsa-miR-5579-5p,
hsa-miR-5580-3p, hsa-miR-5581-3p, hsa-miR-5581-5p, hsa-miR-5582-3p, hsa-miR-5582-5p, hsa-miR-5583-3p, hsa-miR-5586-3p, hsa-miR-5586-5p, hsa-miR-5587-5p, hsa-miR-5588-3p, hsa-miR-5589-5p, hsa-miR-5590-5p, hsa-miR-5591-3p, hsa-miR-5591-5p, hsa-miR-561-3p, hsa-miR-561-5p, hsa-miR-562, hsa-miR-564, hsa-miR-567, hsa-miR-568, hsa-miR-5680, hsa-miR-5682, hsa-miR-5683, hsa-miR-5685, hsa-miR-5687,
hsa-miR-5688, hsa-miR-5689, hsa-miR-569, hsa-miR-5690, hsa-miR-5691, hsa-miR-5692a, hsa-miR-5692b, hsa-miR-5692c, hsa-miR-5693, hsa-miR-5694, hsa-miR-5695, hsa-miR-5696, hsa-miR-5697, hsa-miR-5698, hsa-miR-5699-3p, hsa-miR-570-3p, hsa-miR-570-5p, hsa-miR-5700, hsa-miR-5701, hsa-miR-5703, hsa-miR-5704, hsa-miR-571, hsa-miR-574-3p, hsa-miR-574-5p, hsa-miR-576-5p,
hsa-miR-577, hsa-miR-578, hsa-miR-5787, hsa-miR-579-3p, hsa-miR-580-3p, hsa-miR-582-5p, hsa-miR-583, hsa-miR-585-5p, hsa-miR-586, hsa-miR-588, hsa-miR-589-5p, hsa-miR-590-3p, hsa-miR-590-5p, hsa-miR-591, hsa-miR-595, hsa-miR-596, hsa-miR-597-3p, hsa-miR-599, hsa-miR-602, hsa-miR-603, hsa-miR-605-3p, hsa-miR-6069, hsa-miR-607, hsa-miR-6072, hsa-miR-6074,
hsa-miR-6076, hsa-miR-6077, hsa-miR-6079, hsa-miR-608, hsa-miR-6080, hsa-miR-6081, hsa-miR-6083, hsa-miR-6086, hsa-miR-6088, hsa-miR-6089, hsa-miR-609, hsa-miR-610, hsa-miR-612, hsa-miR-6124, hsa-miR-6126, hsa-miR-6127, hsa-miR-6128, hsa-miR-6129, hsa-miR-613, hsa-miR-6130, hsa-miR-6131, hsa-miR-6132, hsa-miR-6133, hsa-miR-6134, hsa-miR-615-3p,
hsa-miR-616-3p, hsa-miR-616-5p, hsa-miR-6165, hsa-miR-619-5p, hsa-miR-621, hsa-miR-622, hsa-miR-623, hsa-miR-624-3p, hsa-miR-625-3p, hsa-miR-627-3p, hsa-miR-627-5p, hsa-miR-628-3p, hsa-miR-628-5p, hsa-miR-629-3p, hsa-miR-630, hsa-miR-633, hsa-miR-634, hsa-miR-637, hsa-miR-640, hsa-miR-641, hsa-miR-642a-3p, hsa-miR-642a-5p, hsa-miR-642b-3p, hsa-miR-642b-5p, hsa-miR-643,
hsa-miR-646, hsa-miR-649, hsa-miR-6499-3p, hsa-miR-650, hsa-miR-6501-3p, hsa-miR-6501-5p, hsa-miR-6502-5p, hsa-miR-6503-3p, hsa-miR-6504-3p, hsa-miR-6504-5p, hsa-miR-6506-5p, hsa-miR-6508-3p, hsa-miR-6508-5p, hsa-miR-6509-5p, hsa-miR-651-3p, hsa-miR-651-5p, hsa-miR-6510-5p, hsa-miR-6511a-5p, hsa-miR-6511b-5p, hsa-miR-6512-3p, hsa-miR-6512-5p, hsa-miR-6513-3p, hsa-miR-6513-5p, hsa-miR-6514-3p, hsa-miR-6515-3p,
hsa-miR-6516-3p, hsa-miR-6516-5p, hsa-miR-652-3p, hsa-miR-653-5p, hsa-miR-654-3p, hsa-miR-655-3p, hsa-miR-655-5p, hsa-miR-656-5p, hsa-miR-658, hsa-miR-659-3p, hsa-miR-660-3p, hsa-miR-661, hsa-miR-662, hsa-miR-663a, hsa-miR-663b, hsa-miR-664a-3p, hsa-miR-664b-3p, hsa-miR-665, hsa-miR-668-3p, hsa-miR-671-5p, hsa-miR-6718-5p, hsa-miR-6719-3p, hsa-miR-6720-5p, hsa-miR-6721-5p, hsa-miR-6722-3p,
hsa-miR-6722-5p, hsa-miR-6726-5p, hsa-miR-6727-3p, hsa-miR-6728-3p, hsa-miR-6729-3p, hsa-miR-6730-3p, hsa-miR-6731-5p, hsa-miR-6732-3p, hsa-miR-6732-5p, hsa-miR-6734-3p, hsa-miR-6734-5p, hsa-miR-6735-3p, hsa-miR-6736-3p, hsa-miR-6736-5p, hsa-miR-6737-5p, hsa-miR-6738-3p, hsa-miR-6739-3p, hsa-miR-6741-3p, hsa-miR-6742-3p, hsa-miR-6744-3p, hsa-miR-6745, hsa-miR-6746-5p, hsa-miR-6747-3p, hsa-miR-6747-5p, hsa-miR-6748-3p,
hsa-miR-6749-3p, hsa-miR-675-3p, hsa-miR-675-5p, hsa-miR-6752-5p, hsa-miR-6755-5p, hsa-miR-6756-5p, hsa-miR-6757-3p, hsa-miR-6757-5p, hsa-miR-6758-5p, hsa-miR-6759-3p, hsa-miR-6760-3p, hsa-miR-6760-5p, hsa-miR-6761-5p, hsa-miR-6763-5p, hsa-miR-6764-3p, hsa-miR-6764-5p, hsa-miR-6765-3p, hsa-miR-6765-5p, hsa-miR-6766-5p, hsa-miR-6768-3p, hsa-miR-6768-5p, hsa-miR-6769a-3p, hsa-miR-6769b-3p, hsa-miR-6770-5p, hsa-miR-6771-3p,
hsa-miR-6771-5p, hsa-miR-6772-5p, hsa-miR-6773-3p, hsa-miR-6775-3p, hsa-miR-6776-5p, hsa-miR-6778-3p, hsa-miR-6778-5p, hsa-miR-6779-5p, hsa-miR-6780a-3p, hsa-miR-6780a-5p, hsa-miR-6780b-5p, hsa-miR-6781-3p, hsa-miR-6782-3p, hsa-miR-6782-5p, hsa-miR-6783-3p, hsa-miR-6783-5p, hsa-miR-6785-5p, hsa-miR-6786-3p, hsa-miR-6787-3p, hsa-miR-6788-5p, hsa-miR-6790-3p, hsa-miR-6791-3p, hsa-miR-6792-3p, hsa-miR-6792-5p, hsa-miR-6794-5p,
hsa-miR-6795-5p, hsa-miR-6796-3p, hsa-miR-6797-3p, hsa-miR-6797-5p, hsa-miR-6798-5p, hsa-miR-6799-3p, hsa-miR-6799-5p, hsa-miR-6800-3p, hsa-miR-6801-5p, hsa-miR-6802-3p, hsa-miR-6804-5p, hsa-miR-6805-3p, hsa-miR-6806-3p, hsa-miR-6807-5p, hsa-miR-6808-5p, hsa-miR-6809-3p, hsa-miR-6810-5p, hsa-miR-6811-3p, hsa-miR-6811-5p, hsa-miR-6812-5p, hsa-miR-6814-5p, hsa-miR-6816-3p, hsa-miR-6817-3p, hsa-miR-6817-5p, hsa-miR-6819-3p,
hsa-miR-6819-5p, hsa-miR-6820-3p, hsa-miR-6821-3p, hsa-miR-6824-3p, hsa-miR-6825-5p, hsa-miR-6829-3p, hsa-miR-6829-5p, hsa-miR-6830-5p, hsa-miR-6831-3p, hsa-miR-6832-3p, hsa-miR-6832-5p, hsa-miR-6833-3p, hsa-miR-6833-5p, hsa-miR-6834-5p, hsa-miR-6835-3p, hsa-miR-6836-3p, hsa-miR-6836-5p, hsa-miR-6837-5p, hsa-miR-6838-5p, hsa-miR-6840-3p, hsa-miR-6842-5p, hsa-miR-6843-3p, hsa-miR-6846-3p, hsa-miR-6847-3p, hsa-miR-6847-5p,
hsa-miR-6848-3p, hsa-miR-6849-3p, hsa-miR-6851-3p, hsa-miR-6851-5p, hsa-miR-6852-3p, hsa-miR-6852-5p, hsa-miR-6853-3p, hsa-miR-6854-3p, hsa-miR-6855-5p, hsa-miR-6856-5p, hsa-miR-6857-5p, hsa-miR-6858-5p, hsa-miR-6859-5p, hsa-miR-6860, hsa-miR-6861-5p, hsa-miR-6864-3p, hsa-miR-6866-3p, hsa-miR-6866-5p, hsa-miR-6867-3p, hsa-miR-6867-5p, hsa-miR-6869-5p, hsa-miR-6870-3p, hsa-miR-6870-5p, hsa-miR-6871-3p, hsa-miR-6871-5p,
hsa-miR-6872-3p, hsa-miR-6873-3p, hsa-miR-6873-5p, hsa-miR-6874-3p, hsa-miR-6874-5p, hsa-miR-6875-3p, hsa-miR-6875-5p, hsa-miR-6876-5p, hsa-miR-6877-3p, hsa-miR-6878-3p, hsa-miR-6878-5p, hsa-miR-6880-5p, hsa-miR-6881-3p, hsa-miR-6882-5p, hsa-miR-6883-3p, hsa-miR-6883-5p, hsa-miR-6884-5p, hsa-miR-6885-3p, hsa-miR-6886-3p, hsa-miR-6887-3p, hsa-miR-6887-5p, hsa-miR-6889-3p, hsa-miR-6890-3p, hsa-miR-6890-5p, hsa-miR-6891-3p,
hsa-miR-6891-5p, hsa-miR-6892-3p, hsa-miR-6893-5p, hsa-miR-6894-3p, hsa-miR-6894-5p, hsa-miR-7-1-3p, hsa-miR-7-2-3p, hsa-miR-7-5p, hsa-miR-708-3p, hsa-miR-708-5p, hsa-miR-7106-5p, hsa-miR-7107-5p, hsa-miR-7108-3p, hsa-miR-7108-5p, hsa-miR-7110-3p, hsa-miR-7110-5p, hsa-miR-7111-5p, hsa-miR-7113-3p, hsa-miR-7113-5p, hsa-miR-7150, hsa-miR-7151-3p, hsa-miR-7152-5p, hsa-miR-7153-3p, hsa-miR-7154-3p, hsa-miR-7154-5p,
hsa-miR-7155-5p, hsa-miR-7156-3p, hsa-miR-7156-5p, hsa-miR-7157-5p, hsa-miR-7158-3p, hsa-miR-7159-3p, hsa-miR-7159-5p, hsa-miR-7160-5p, hsa-miR-7162-3p, hsa-miR-744-3p, hsa-miR-744-5p, hsa-miR-7515, hsa-miR-759, hsa-miR-760, hsa-miR-762, hsa-miR-764, hsa-miR-766-3p, hsa-miR-767-5p, hsa-miR-769-3p, hsa-miR-769-5p, hsa-miR-770-5p, hsa-miR-7702, hsa-miR-7703, hsa-miR-7705, hsa-miR-7844-5p,
hsa-miR-7845-5p, hsa-miR-7847-3p, hsa-miR-7848-3p, hsa-miR-7849-3p, hsa-miR-7850-5p, hsa-miR-7853-5p, hsa-miR-7854-3p, hsa-miR-7855-5p, hsa-miR-7856-5p, hsa-miR-7975, hsa-miR-7976, hsa-miR-7977, hsa-miR-802, hsa-miR-8055, hsa-miR-8057, hsa-miR-8059, hsa-miR-8060, hsa-miR-8061, hsa-miR-8062, hsa-miR-8063, hsa-miR-8064, hsa-miR-8065, hsa-miR-8067, hsa-miR-8068, hsa-miR-8072,
hsa-miR-8077, hsa-miR-8080, hsa-miR-8081, hsa-miR-8082, hsa-miR-8083, hsa-miR-8084, hsa-miR-8085, hsa-miR-8086, hsa-miR-8089, hsa-miR-8485, hsa-miR-873-3p, hsa-miR-873-5p, hsa-miR-874-3p, hsa-miR-875-3p, hsa-miR-875-5p, hsa-miR-877-3p, hsa-miR-877-5p, hsa-miR-885-5p, hsa-miR-887-3p, hsa-miR-887-5p, hsa-miR-888-5p, hsa-miR-890, hsa-miR-891a-3p, hsa-miR-891b, hsa-miR-892b,
hsa-miR-892c-3p, hsa-miR-9-3p, hsa-miR-9-5p, hsa-miR-920, hsa-miR-921, hsa-miR-924, hsa-miR-92a-1-5p, hsa-miR-92a-2-5p, hsa-miR-92a-3p, hsa-miR-92b-3p, hsa-miR-92b-5p, hsa-miR-93-3p, hsa-miR-93-5p, hsa-miR-937-5p, hsa-miR-939-3p, hsa-miR-939-5p, hsa-miR-940, hsa-miR-942-5p, hsa-miR-95-5p, hsa-miR-96-5p, hsa-miR-98-3p, hsa-miR-98-5p, hsa-miR-99a-5p, hsa-miR-99b-3p
